Gene set: regulation of cell division (GO:0051302)
Species: Caenorhabditis elegans
Database: WormEnrichr library GO Biological Process GeneRIF
Set type: genes linked to the term through PubMed papers that mention both

Genes (18):
bub-3 capg-1 cul-2 fzr-1 fzy-1 lem-3 let-99 lin-22 lin-41 ncs-2 oma-1 oma-2 san-1 sas-5 scc-3 top-2 ubxn-3 wapl-1
